Prinzmetal angina
Homo sapiens, Alliance of Genome Resources disease annotations

A coronary artery vasospasm characterized by spasms of the coronary arteries that occur while at rest, generally late at night or early in the morning, resulting in severe chest pain with preserved exercise capacity.

Identifier: DOID:0111151
Synonyms: angina inversa; Prinzmetal's angina; Prinzmetal's variant angina; Prinzmetals angina; variant angina; variant angina pectoris
Parent terms: is a coronary artery vasospasm; is a intermediate coronary syndrome
Evidence codes: IEP expression pattern

Associated genes (1):
- ICAM1 (intercellular adhesion molecule 1): marker, IEP PMID:9415270
